# ckm

Organism: Homo sapiens
Source: Harmonizome dataset GeneRIF Biological Term Annotations
Set type: biological term
Association: gene-biological term associations from literature-supported statements describing functions of genes
Measurement: association by literature curation

creatine kinase, muscle. The protein encoded by this gene is a cytoplasmic enzyme involved in energy homeostasis and is an important serum marker for myocardial infarction. The encoded protein reversibly catalyzes the transfer of phosphate between ATP and various phosphogens such as creatine phosphate. It acts as a homodimer in striated muscle as well as in other tissues, and as a heterodimer with a similar brain isozyme in heart. The encoded protein is a member of the ATP:guanido phosphotransferase protein family. [provided by RefSeq, Jul 2008] (NCBI Entrez Gene Database, 1158)

Genes (2):
- CKM (creatine kinase, M-type)
- MSTN (myostatin)
